# FOXA1 (forkhead box A1) (part 12 of 12)

Organism: Homo sapiens
Source: UniBind robust binding sites
Method: ChIP-seq peaks with a well-placed motif match, within 1000 bases of a transcription start site; from most of the collection's experiments

Genes with a site, most supported first, continued:
ADAMTS9, ENSG00000203647, LRIG1, TAFA4, RN7SL418P, ENSG00000242094, UBE2Q2P9, CCDC137P1, RNA5SP136, RNU7-19P, RNU7-119P, ENSG00000213452, LINC00960, ENSG00000244461, RN7SKP61, RN7SL751P, AC117461.1, MIR3923, ENSG00000243877, AC099542.1, LINC02025, LINC00971, ENSG00000243915, RNU6-1129P, VGLL3,
ZNF654, ICE2P2, ENSG00000241815, RCC2P5, CRYBG3, ENSG00000282527, OR5H14, AC117460.1, GPR15, AC078828.1, RNU6-865P, ENSG00000282978, TRMT10C, AC106712.1, ENSG00000236691, ENSG00000243635, AC117435.1, ENSG00000239455, DUBR, LINC01990, LINC00635, ENSG00000214380, ENSG00000244142, AC092916.1, NECTIN2P1,
ENSG00000283669, CCDC80, CFAP44-AS1, ZBTB20-AS1, ZBTB20-AS3, GAP43, RNU6-1200P, CD80, ENSG00000289134, POPDC2, ENSG00000288662, RABL3, GTF2E1, AC072026.3, ENSG00000243593, FBXO40, ENSG00000275348, HACD2, ROPN1, ENSG00000240622, MUC13, AC092902.2, ALDH1L1-AS1, ALDH1L1, LOC124909426,
AC112482.2, AC133681.1, MCM2, KBTBD12, RNU2-37P, ENSG00000244300, AC080005.1, AC083799.1, LOC100420298, UBA5, TF, ENSG00000244062, RAB6B, ENSG00000214288, EPHB1, STAG1, STAG1-DT, RN7SL724P, TRIM42, RPL31P21, RASA2-IT1, LRRC78P, RNU6-509P, AC109992.2, PAQR9,
PAQR9-AS1, RPS17P10, PLSCR4, PLSCR4P1, RNU6-428P, ZIC4, ZIC1, LOC124909496, AC092958.4, ENSG00000182000, AC117386.2, ENSG00000289086, EIF2A, ENSG00000271711, ENSG00000260234, CLRN1, MED12L, P2RY12, ENSG00000242097, AC092924.1, P2RY1, ENSG00000290079, LOC124906350, ENSG00000240048, RPL9P15,
AC104831.1, ENSG00000243518, PLCH1-AS1, RNA5SP146, AC092944.1, PTX3, SLC66A1LP, SCHIP1, LINC01100, C3orf80, IL12A-AS1, RPL35AP10, KPNA4, KRT8P12, NMD3, LINC02023, ENSG00000274149, ENSG00000224962, ENSG00000231516, AC124893.1, LINC02082, MECOM-AS1, ACTRT3, AC078802.1, LRRC34,
LRRIQ4, RNU4-38P, ENSG00000213174, ENSG00000235943, NCEH1, AC108667.2, SPATA16, NLGN1, RPL8P4, ENSG00000226779, MIR7977, LOC124900560, AC007620.3, LOC124906348, H3P13, LINC02053, RPL7AP25, AC125613.1, EIF3EP4, LAMP3, RNA5SP151, SNORA63E, KLHL6-AS1, MAP6D1, PARL,
ENSG00000283765, ABCC5-AS1, HTR3D, HTR3E, FAM131A, AC107294.3, IGF2BP2-AS1, IGF2BP2, ETV5-AS1, ENSG00000234548, CRYGS, ST6GAL1, RPL39L, ENSG00000228804, ENSG00000224187, TPRG1-AS2, AC026320.3, FGF12-AS3, RNU1-20P, AC092966.1, ENSG00000271483, LOC124909475, ACAP2, RPL31P64, SLC51A,
AC069257.1, ENSG00000237418, RN7SL434P, UBXN7-AS1, DLG1-AS1, ENSG00000236246, ENSG00000290937, PIGG, ZNF721, ENSG00000242686, PCGF3, IDUA, FAM53A, ASPNAT, ENSG00000248155, SLC75A1, HTT-AS, DOK7, ADRA2C, ENSG00000249522, ENSG00000280310, MSX1, ENSG00000289414, ENSG00000288588, ENSG00000286176,
MIR4798, LOC389199, MIR95, ABLIM2, ENSG00000290015, ACOX3, LOC101928532, ENSG00000258507, FAM86KP, SLC2A9, RNA5SP155, ENSG00000250573, LOC100422638, ZNF518B, ENSG00000249334, AC007370.2, ENSG00000250634, AC006296.3, PFDN1P2, CD38, FGFBP2, TAPT1, TAPT1-AS1, ENSG00000279379, RPL21P46,
LOC105374524, RN7SL16P, LGI2, SLC34A2, MTND4LP22, MTND4P9, MTND3P5, AC092436.3, AC133961.1, LOC124900179, IGBP1P5, ENSG00000287389, AC097480.2, LOC100533708, ENSG00000244031, PCDH7, AC097716.1, MTCYBP43, DTHD1, NWD2, ENSG00000279386, ENSG00000280015, LINC01258, LIAS, RPL9,
RN7SL558P, RNA5SP159, RNU7-74P, RPL37P14, ENSG00000250906, ENSG00000249745, BEND4, LOC105374428, ATP8A1, ENSG00000260519, AC096734.1, GRXCR1, RN7SKP82, AC096586.1, LOC100419154, GABRB1, SNORA26, MIR4449, ENSG00000229585, AC110792.2, LINC02260, ENSG00000244422, KDR, METTL5P3, LRRC34P2,
ENSG00000272969, ARL9, SPMAP2L, POLR2B, LOC105377672, EXOC5P1, AC097491.1, LOC105377253, ENSG00000285711, AC096721.1, RNA5SP527, ENSG00000250030, TMPRSS11A, ENSG00000162840, ENSG00000289942, ENSG00000251101, ENSG00000251529, ENSG00000248547, ENSG00000248763, ENSG00000268803, ENSG00000248824, UGT2A2, ENSG00000284695, CSN2, SMR3B,
MOB1B, MOB1B-AS1, DCK, LOC107986208, COX18, PPBPP1, ENSG00000250339, PF4, AC093677.3, AC096759.1, ART3, STBD1, ENSG00000289515, ENSG00000249278, ENSG00000248128, CFAP299, BMP3, PRKG2-AS1, RNU5A-2P, ENSG00000250826, RNU6-499P, ENSG00000250325, HPSE, SLC10A6, IBSP,
RNU1-36P, AC131944.1, RPL31P24, RNU6-818P, PIGY-DT, ENSG00000249755, ENSG00000248019, ENSG00000276003, SNCA, STPG2-AS1, ENSG00000227118, C4orf54, MIR1255A, RNU6-462P, RN7SL728P, AF213884.3, TACR3, ENSG00000250922, ENSG00000213522, RNU6-551P, ETNPPL, COL25A1-DT, ENSG00000248200, ENSG00000249519, MIR297,
ENSG00000251483, NEUROG2, NEUROG2-AS1, GET1P1, AC106864.1, MIR8082, AC093765.5, HAVCR1P2, ENSG00000291201, ENSG00000260404, ENSG00000249002, LOC124900187, LINC02502, MAD2L1, ENSG00000250938, AC025741.1, PRDM5, ANXA5, TRPC3-AS1, ENSG00000223620, ENSG00000248491, ENSG00000248394, ENSG00000287924, LINC02377, AC115622.1,
EEF1A1P35, ENSG00000248456, AC105362.1, ENSG00000250341, AC131956.1, LINC00616, LINC00499, ENSG00000248305, AC098859.2, RNU6-531P, RN7SL311P, LOC100421868, LOC124900188, ENSG00000249302, MIR3139, KRT18P51, SMAD1-AS1, LINC01095, ENSG00000279376, ARHGAP10, ENSG00000287292, ENSG00000251418, LOC105377480, AC108168.1, RNU7-194P,
ENSG00000248521, ENSG00000235606, SNORD73A, PRSS48, ENSG00000251455, RNA5SP169, AC023424.3, TMEM131L, TLR2, ENSG00000280241, LRAT, ENSG00000250538, AC096736.1, ENSG00000280284, AC017037.5, FNIP2, ENSG00000250488, FSTL5, MIR4454, LOC100288073, ENSG00000270960, RNU4-87P, DDX60, LOC124900181, PALLD,
SH3RF1, NEK1, AC079768.4, AC079768.2, RNU6-1096P, AC012055.1, AC116616.1, ADAM29, LOC124900182, VEGFC, AGA-DT, RNU1-45P, LOC124900818, NDUFB5P1, AC079766.1, ING2, RPL6P16, AC099343.2, ENSG00000248517, ENSG00000279460, AC093824.2, UFSP2, CFAP96, LTO1P1, RNU6-1055P,
AC107050.1, ENSG00000249742, LINC02492, TRIML2, LINC02434, ENSG00000271307, SPICP4, AC122719.2, LINC01511, AC094105.1, ENSG00000250716, ENSG00000259603, RN7SKP73, HMGB3P3, UBE2QL1, TENT4A, ENSG00000285689, MTRR, FASTKD3, AC091912.3, LINC02226, AC091965.1, LOC100419318, MTCYBP37, ENSG00000280373,
ENSG00000248537, LINC02112, ENSG00000280449, ROPN1L, ENSG00000250600, LINC02213, ENSG00000280017, ENSG00000279450, RNU6-429P, LOC105374655, ENSG00000248457, LOC100422687, OTULIN, OTULIN-DT, LOC107986376, RNA5SP179, ENSG00000250816, H3Y2, H3Y1, ENSG00000286961, ENSG00000249289, PRDM9, ENSG00000250099, ENSG00000279531, AC022140.1,
ENSG00000270495, DPPA3P12, UBL5P1, AC026433.1, C5orf22, AC022447.2, AC022447.5, AC022447.6, ENSG00000249572, RXFP3, ENSG00000215156, AC025754.1, MIR580, SKP2, LMBRD2, AC114277.1, AC026741.1, ENSG00000271378, RN7SL37P, RNU6-1190P, GDNF, EGFLAM-AS5, KRT18P56, RPL37, RNU7-161P,
ENSG00000240281, ENSG00000278487, ENSG00000261604, AC104119.1, AC022441.2, ISL1, ISL1-DT, ENSG00000288539, ENSG00000240052, ENSG00000279638, RPL37P25, HSPB3, SNX18, AC112198.3, MCIDAS, CCNO-DT, LOC100419851, ENSG00000279883, ENSG00000250853, IL31RA, RNU6-299P, ENSG00000251435, HMGN1P17, AC008937.1, PGAM1P1,
GAPT, ENSG00000271257, LINC03152, LINC03123, ENSG00000288643, LRRC70, ENSG00000236068, SHISAL2B, ENSG00000248288, CENPK, LOC124900212, AC025442.1, LOC105379003, ENSG00000249057, LOC359819, AC010280.3, GTF2H2C, SMN1, CDH12P4, ENSG00000249981, RN7SL153P, LINC02056, ENSG00000249743, ANKRA2, UTP15,
SAP18P1, RNU6ATAC36P, ENSG00000249372, ENSG00000214890, ENSG00000213755, TENT2, LINC01455, SERINC5, ENSG00000288741, ENSG00000227087, MSH3, DHFR, ENSG00000251001, ENSG00000251374, LOC105379051, AC104118.1, ENSG00000250253, AC010486.3, AC109492.1, MIR4280, ENSG00000249362, ENSG00000248708, ENSG00000288740, ENSG00000250437, AC093281.1,
AC026780.2, ENSG00000251361, ENSG00000289274, ENSG00000249353, LOC100533629, FAM81B, GPR150, AC008840.1, ENSG00000251348, MIR583HG, ENSG00000249746, LIX1, YTHDF1P1, ENSG00000250331, ENSG00000248202, RGMB-AS1, RNU6-402P, MTCYBP22, RNU6-1119P, AC008948.1, AC010406.1, RNA5SP189, RN7SL782P, RNU6-47P, AC091917.3,
AC091917.2, AC091917.1, ENSG00000248966, ENSG00000250728, CAMK4, AC010275.1, RN7SKP57, HMGN1P14, TMEM183AP6, KCNN2, AK3P4, ENSG00000251118, ARL14EPL, ENSG00000249551, RNU6-701P, RPL21P58, FABP5P6, TUBAP15, AC008574.1, AC008669.1, ENSG00000249400, LOC107986448, AC025465.2, LINC02039, ENSG00000230929,
AC010424.2, ENSG00000249312, AC063976.1, P4HA2-AS1, P4HA2, SLC22A4, GDF9, UQCRQ, C5orf15, LINC01843, SLC25A48-AS1, MIR5692C1, LECT2, ENSG00000213568, AC109439.2, HNRNPA0, KIF20A, EGR1, RPL7P19, LRRTM2, ENSG00000280987, SLC23A1, DNAJC18, RNU5B-4P, ENSG00000286403,
VTRNA1-3, PCDHA6, PCDHA8, PCDHA10, AC005609.4, PCDHAC2, AC010223.1, PCDHGB1, AC005618.3, PCDHGB6, PCDHGA11, RELL2, HDAC3, ENSG00000289478, ENSG00000226040, ENSG00000254099, ENSG00000250347, ARHGAP26-AS1, ENSG00000225869, AC008652.1, PLAC8L1, RNA5SP196, JAKMIP2, SPINK5, SPINK14,
SPINK7, SH3TC2, GRPEL2, ENSG00000285736, ENSG00000253865, IL17B, RNU6-588P, PDE6A, ARSI, RPS14, NDST1, ENSG00000250309, ZNF300P1, ENSG00000274235, SLC36A3, RN7SKP232, ENSG00000286749, LINC01470, MIR1294, AC008625.1, SAP30L, CYFIP2, ENSG00000253653, AC008676.1, RNU6-260P,
LOC100130177, LINC02202, RNU4ATAC2P, IL12B, ENSG00000270612, MIR3142, AC008456.1, GABRB2, GABRA6-AS1, GABRA1, RNU6-168P, ENSG00000253236, RPS15P6, ENSG00000254066, RPL7P20, LINC01947, LOC124901131, MIR378E, GABRP, RN7SL339P, SMIM23, SH3PXD2B, NEURL1B, MIR5003, ENSG00000253445,
ENSG00000290019, ENSG00000289493, RNA5SP200, STC2, RPL12P22, AC025752.1, ENSG00000249031, HRH2, ENSG00000251458, ENSG00000290935, AC139491.8, SIMC1, MIR1271, CLTB, FAF2, DDX41, TMED9, RMND5B, GMCL2, HNRNPAB, ENSG00000289390, PHYKPL, ZNF354A, CCDC86P2, RUFY1-AS1,
ENSG00000250999, ENSG00000222448, AC022413.2, RNU6-1036P, MIR8089, RPL13P10, FOXO1B, ENSG00000233937, AC008443.8, ENSG00000271361, ENSG00000288612, TUBB2BP1, ENSG00000288840, PSMG4, ENSG00000217566, MIR3691, FARS2-AS2, MIR7853, MIR5683, SNAPC5P1, AL031123.2, ENSG00000287497, ENSG00000288860, AL355336.1, AL139095.5,
TMEM14C, RNU1-64P, NOL7, ENSG00000261071, ENSG00000285639, AL353152.2, LINC01108, ENSG00000286277, RNU6-793P, ENSG00000289958, JARID2-AS1, RNU6-522P, RNU6-645P, AL137003.2, RBM24, ENSG00000287559, ENSG00000288812, CAP2, ENSG00000283408, RNA5SP205, AL132775.1, RNU6-150P, ENSG00000287404, LOC124900220, KRT8P43,
AL160400.1, H4C4, H3C5P, AL031118.1, GPR89P, ENSG00000217862, H4C13, H3C12, RPLP2P1, OR2W4P, OR2B8, ENSG00000176933, PGBD1, ZKSCAN3, ZSCAN12, GPX5, ENSG00000235559, RNU6-930P, OR2P1P, OR2B3, ENSG00000230056, MAS1LP1, ENSG00000229281, RPL23AP1, ENSG00000176998,
ENSG00000227262, HLA-K, POLR1HASP, LOC124900227, TRIM15, PPP1R10, ATAT1, TUBB, PSORS1C1, TCF19, CCHCR1, ENSG00000204528, LINC02571, MICA-AS1, MCCD1, NCR3, ENSG00000263020, LY6G5C, ZBTB12, HLA-DRB6, HLA-DQB1-AS1, TAP2, ENSG00000250264, HLA-DMB, HLA-DMA,
ENSG00000248993, COL11A2P1, ENSG00000223457, VPS52, RPS18, LINC00336, GRM4, RPL7P25, ENSG00000286550, LOC124900228, AL033519.5, ETV7, ENSG00000224666, RNU1-88P, CPNE5, C6orf89, ENSG00000226976, ENSG00000216412, CMTR1, RN7SL285P, ENSG00000236355, LOC105375050, ADCY10P1, AL031778.1, TREML1,
TREM2, ENSG00000225690, ENSG00000124593, PRICKLE4, YIPF3, XPO5, LINC03040, SLC35B2, SPATS1, MIR4642, ENSG00000279076, RUNX2, ENSG00000271857, RCAN2-DT, OPN5, ENSG00000226068, ENSG00000216835, ENSG00000278736, MTMR9P1, CRISP2, DEFB114, AL360175.1, ENSG00000289276, AL512347.1, RPL31P28,
RPL31P33, ENSG00000271338, NANOGP3, SACK1B, ENSG00000219095, BEND6, PRIM2, ENSG00000220030, KHDRBS2-OT1, ENSG00000287679, ENSG00000216859, EEF1B2P5, RPL7AP34, ENSG00000262651, ENSG00000243828, RNU6-280P, COL19A1, RPL37P15, RNU7-48P, AL096709.1, LOC124901508, ENSG00000226840, ENSG00000290002, RPS6P8, DDX43,
ENSG00000289286, LOC101928516, AL356277.2, RPL26P20, ENSG00000231762, ENSG00000217786, ENSG00000218748, AL451064.1, AL359715.1, ENSG00000279022, AL359715.2, RPSAP72, AL360157.1, RIPPLY2, AL139232.1, CEP162, LOC100421093, ENSG00000214460, ENSG00000216439, RNU4-72P, LOC100133102, ENSG00000217272, ENSG00000219190, RPL7P29, C6orf163,
RNGTT, ENSG00000280277, ENSG00000289931, RNU2-61P, SRSF12, LOC100129847, AL138731.1, ENSG00000287683, ENSG00000280451, MANEA-DT, RPS7P8, GPR63, ENSG00000232699, ENSG00000228082, GRIK2, ENSG00000218536, ENSG00000219757, AL357315.1, AL022067.1, RNA5SP211, CRYBG1-AS1, RNU6-1299P, SOBP, ENSG00000279398, RNU6-1144P,
ENSG00000228976, RNY3P11, ENSG00000287268, RPS19P5, CDK19, CCN6, ENSG00000226440, ENSG00000281613, ENSG00000289925, ENSG00000219758, LNCPOIR, ENSG00000186743, ENSG00000244158, CALHM5, PLN, MIR548B, GJA1, NKAIN2, AL354936.1, HINT3, YAP1P3, ENSG00000255330, ENSG00000219284, RNU6-861P, ENSG00000218725,
ENSG00000219302, AL355581.1, SAMD3, TMEM200A, ENSG00000288977, AL513524.1, VNN1, AL450270.1, TCF21, Z84486.1, LINC01010, AL596188.1, ENSG00000213117, MIR3662, LOC124901407, LINC02539, AL591468.2, ENSG00000274594, HECA, AL031772.1, TXLNB, LINC01625, LINC02941, RPS3AP23, ENSG00000236822,
GJE1, ENSG00000237494, ENSG00000229036, ZC2HC1B, AL024474.2, RNU1-33P, ENSG00000217612, AL023806.1, AL023806.2, AL445123.1, AL359382.2, FABP12P1, ZC3H12D, PPP1R14C, ENSG00000218996, RNU6-300P, LOC102723831, RNU6-1247P, RNU6-813P, MYCT1, VIP, OPRM1, IPCEF1, ENSG00000218757, LOC100421330,
SNORD28B, ENSG00000220347, AL355297.3, ENSG00000218596, AL391863.2, HSPE1P26, SERAC1, GTF2H5, AMZ2P2, OSTCP1, RSPH3, TAGAP-AS1, SNORA29, SLC22A1, ENSG00000286805, AL590286.2, ENSG00000270419, AL445307.1, ENSG00000288696, Z97205.1, C6orf118, AL590302.1, LINC00602, RNU6-153P, ENSG00000280991,
MPC1, ENSG00000261420, AL023775.2, LINC02487, ENSG00000146521, ENSG00000280665, LOC102724511, LOC105378153, LOC154449, PDGFA-DT, ENSG00000225981, MAFK, ELFN1, ENSG00000205971, AC074389.3, MAD1L1, SNX8, BRAT1, AMZ1, AC024028.1, PAPOLB, RNF216P1, ENSG00000290673, CCZ1, RPSAP73,
CCZ1B, C1GALT1, LINC03016, ENSG00000271526, ENSG00000278446, AC004852.2, VWDE, AC011891.2, AC011287.2, ENSG00000213875, DGKB, AGMO, CRPPA-AS1, AC005014.2, RAD17P1, AHR, AC003986.3, POLR1F, RPL21P75, HYCC1, SNORD65C, AC003087.1, OSBPL3, ENSG00000290025, ENSG00000286507,
AC004080.2, EVX1, EVX1-AS, ENSG00000236569, ENSG00000286478, JAZF1, ENSG00000234336, ENSG00000225264, DPY19L2P3, LOC124901827, AC007036.1, AC005154.3, ENSG00000250424, ENSG00000232887, NEUROD6, RPS29P14, FLJ20712, AC007350.1, RNU6-438P, RN7SL132P, ENSG00000251802, ENSG00000289089, AC007652.1, HERPUD2, HERPUD2-AS1,
LOC105375233, MARK2P13, ENSG00000228770, RPS17P13, TRGJP2, TRGV5P, ENSG00000259826, AC005160.1, LINC01448, HECW1, LUARIS, ENSG00000229497, ENSG00000228903, DBNL, ENSG00000288746, YKT6, RPL32P18, NPC1L1, AC004854.2, SNORA9, ADCY1, IGFBP3, ENSG00000224547, AC004869.2, ENSG00000242948,
AC004870.2, LINC03211, VWC2, AC020743.3, LOC124901632, RNF138P2, LINC01446, LOC643348, FKBP9P1, SEPTIN14, AC092447.4, LOC100421386, ZNF722, ENSG00000232727, BNIP3P42, ENSG00000224669, ZNF107, ZNF138, AC073349.4, MTDHP1, AC073210.3, AC114501.3, LINC03129, GUSB, ENSG00000229886,
ASL, MTATP6P21, MTCO1P57, RNU6-832P, LOC105375344, GALNT17, TYW1B, AC211476.2, TRIM74, GTF2IP4, SPDYE10, TRIM50, BCL7B, VPS37D, ENSG00000225969, ENSG00000235090, SNORA14A, TMEM120A, SRRM3, ZP3, LINC03009, DTX2P1-UPK3BP1-PMS2P11, ENSG00000281008, AC006043.1, ENSG00000251276,
RN7SL35P, DDX43P3, ENSG00000227785, SOCS5P1, ENSG00000233073, ENSG00000231956, TEX47, RNU6-274P, FAM237B, LINC02932, AC079760.1, ENSG00000278819, CDK6-AS1, MIR4652, ENSG00000278388, LOC107986821, COL1A2-AS1, ATP5PBP2, ENSG00000279067, RNU6-364P, DLX5, TAC1, CCZ1P-OR7E38P, BHLHA15, RPS3AP26,
MIR3609, CPSF4, ENSG00000273407, LAMTOR4, GAL3ST4, AC092849.2, ENSG00000289760, SAP25, VGF, PLOD3, ZNHIT1, ENSG00000170409, ENSG00000290830, MIR548O, LRWD1, MIR5090, FAM185A, ENSG00000236848, ENSG00000289956, DPY19L2P2, SLC26A5, SLC26A5-AS1, ENSG00000288914, ENSG00000289360, RPL36P12,
GPR22, LOC100421901, RPL3P8, ENSG00000243621, ENSG00000287011, DOCK4-AS1, MTCYBP24, LOC107986837, ENSG00000236580, ENSG00000276100, ANKRD7, AC002529.1, ENSG00000233272, RPS26P31, AC073311.1, WASL-DT, RNU6-11P, SSU72L6, RPS2P31, PPIAP93, ENSG00000234071, AC000372.1, AC002057.2, ENSG00000224981, GCC1,
FSCN3, METTL2B, GARIN1A, OPN1SW, NRF1, ENSG00000288881, ZC3HC1, AC007938.1, AC007938.3, AC016831.6, AC016831.5, RPL31P36, PODXL, ENSG00000236281, FLJ40288, RPS15AP23, LRGUK, AKR1B1, RNF14P4, AC083862.2, PTN, ENSG00000289438, AKR1D1, RN7SKP223, LOC124900243,
RPL17P27, KIAA1549, ZC3HAV1L, AC083880.1, RNU6-797P, SLC37A3, ADCK2, NDUFB2-AS1, AC005692.1, ENSG00000240677, ENSG00000244292, ENSG00000290670, MGAM, TRBV7-2, TRBV7-3, TRBV5-5, TRBV7-7, TRBV15, TRBV20-1, TRBV29-1, PRSS1, TAS2R39, GSTK1, CASP2, RN7SL535P,
OR2A14, ENSG00000183122, ENSG00000290816, ENSG00000244479, ENSG00000284644, ENSG00000236343, DPY19L4P2, RNA5SP249, ENSG00000280149, AC092681.3, ENSG00000276538, REPIN1-AS1, GIMAP8, ASIC3, TMUB1, CRYGN, RHEB, PRKAG2-AS2, GALNT11, FABP5P3, RN7SL845P, ENSG00000289146, PAXBP1P1, AC093726.2, INSIG1,
ENSG00000218672, AC008060.4, MNX1-AS2, AC004908.3, AC136777.1, FAM87A, DLGAP2, CLN8-AS1, CLN8, AC245187.2, LINC03021, AGPAT5, LOC124901872, DEFA9P, DEFA11P, DEFA7P, ENSG00000255128, ENSG00000285659, DEFB4A, FAM86B3P, CLDN23, MFHAS1, ENSG00000270966, ENSG00000233609, AC022784.2,
C8orf74, MTMR9-AS1, TDH-AS1, FAM167A, NEIL2, ENSG00000227203, USP17L7, ENPP7P6, MIR5692A2, LOC100421673, ENSG00000255365, AC018437.2, MRPL49P2, PSD3-AS1, ENSG00000253335, LOC105379311, LZTS1, AC018541.1, FHIP2B, SFTPC, ENSG00000285881, SLC39A14, BIN3, LOC105379321, PEBP4,
LOXL2, ENTPD4, ENSG00000253390, SLC25A37, NKX3-1, ENSG00000253535, NEFM, AC107373.2, SDAD1P1, ENSG00000253899, TRIM35, SCARA3, AC025871.2, EXTL3, AC108449.3, AC108449.1, HMGB1P23, LINC02099, ENSG00000248159, RBPMS-AS1, PPP2CB, TEX15, RNU6-663P, AF279873.3, ENSG00000253569,
KCNU1, AC092818.1, RAB11FIP1, AP006545.1, AC087362.1, ENSG00000239218, AC016813.1, ENSG00000243095, ADAM18, ADAM2, LOC100420944, NKX6-3, ENSG00000289921, ENSG00000253135, AC090739.1, RN7SL806P, HOOK3, LOC124902100, ENSG00000250857, ENSG00000254348, ENSG00000290028, RNU6-665P, CEBPD, ENSG00000253455, CLXN,
ENSG00000233109, SNAI2, ENSG00000288761, PPDPFL, AC023762.1, AC090186.1, OPRK1, ENSG00000274295, RNU6-1331P, LOC105375840, SOX17, TGS1, RN7SL323P, CHCHD7, AC012103.1, TOX-DT, TOX, ENSG00000253723, ENSG00000226301, CHD7, RN7SKP97, ENSG00000253975, TTPA, AC104232.2, LOC105375878,
PDE7A, TRIM55, CRH, MYBL1, SNORD87, RPL17P31, ENSG00000254051, ENSG00000254557, ENSG00000280393, ENSG00000253173, ENSG00000213003, AC104012.1, MSC-AS1, TRPA1, LOC101926908, AC111149.1, ENSG00000253273, TMEM70, ENSG00000244295, AC087672.1, ENSG00000254080, ENSG00000253777, PI15, ENSG00000254023, ZFHX4-AS1,
AC023200.1, MIR3149, ENSG00000253952, ENSG00000254352, ENSG00000253919, RPL3P9, HEY1, RN7SL41P, AC009812.1, RPSAP47, RNU11-6P, RN7SL308P, ENSG00000289242, FABP9, FABP12, ENSG00000290914, IMPA1, AC015522.1, RNU6-1040P, ENSG00000227753, CNBD1, IARS2P1, ENSG00000250962, RIPK2, OSGIN2,
LOC124906712, LRRC69, LOC101926956, AC104211.4, IRF5P1, AC016885.1, AC016885.2, AC084346.1, ENSG00000254387, CDH17, ENSG00000253429, AP003692.1, TP53INP1, ENSG00000253528, AC068189.1, RNU6-690P, GDF6, ENSG00000253105, ENSG00000253639, ENSG00000278914, MIR875, ENSG00000253355, ENSG00000202360, AP001330.5, AP001330.1,
RNU7-67P, ENSG00000271560, MIR5680, LOC112268018, ODF1, MIR3151, SLC25A32, ENSG00000253582, RNU7-84P, AC091010.1, ENSG00000243287, LOC124902096, AC025366.1, LINC01608, AC024996.1, TRPS1-AS1, SLC30A8, RN7SL228P, AC027419.2, ENSG00000254247, AC021733.4, RNA5SP277, MTBP, MRPL13, LOC124902013,
C8orf76, RN7SKP155, TMEM65, TYW2, SQLE-DT, RNU6-442P, AC084116.2, LINC02912, MIR1205, RNVU1-32, MIR3686, ENSG00000229140, ENSG00000253720, AC103726.1, ENSG00000258417, SLA, ENSG00000289316, AC133634.1, AC087045.2, MIR30D, AC103764.1, RPL23AP56, COL22A1, TRAPPC9, SLC45A4-AS1,
THEM6, AC108002.1, SLURP1, ENSG00000253971, MINCR, ZNF696, RHPN1, RHPN1-AS1, LINC02990, ZC3H3, RN7SKP175, AC067930.8, AC067930.1, SCRIB, AC234917.1, GRINA, HGH1, SCX, BOP1, ADCK5, TONSL, KIFC2, PPP1R16A, C8orf82, RN7SL395P,
ZNF7, ZNF252P-AS1, ZNF252P, ENSG00000255000, PUM3, ENSG00000289552, ENSG00000215297, GLIS3-AS1, PLPP6, RLN2, RLN1, ENSG00000231967, ENSG00000178654, PTPRD-AS1, LOC105375976, RNU2-47P, RPL3P11, RNU6-559P, SNAPC3, AL450003.1, RPS6P10, SLC24A2, AL158077.2, HACD4, IFNNP,
ENSG00000275980, H3P30, ENSG00000279670, AL449423.1, ENSG00000274055, AL445623.1, LOC101929563, AL365204.2, AL513317.1, C9orf72, AL353746.1, KCTD10P1, ENSG00000280683, LINC01243, TOPORS, TZMP1, ENSG00000288684, TCEA1P4, SMU1, AQP7, AL356489.1, AL356489.4, UBE2R2, DCAF12, SPMIP6,
DNAI1, FAM219A, ENHO, ENSG00000230729, ENSG00000257198, ENSG00000290768, VCP, PIGO, PIGO-AS1, ATP8B5P, ARHGEF39, CREB3, MIR6853, OR2S2, OR2S1P, CLTA, RNU4-53P, ENSG00000125385, IGFBPL1, ENSG00000215165, ENSG00000237557, ENSG00000234680, ENSG00000237846, ENSG00000284116, MIR4477A,
LOC124906869, ENSG00000184523, ADGRF5P1, ZNF658, AL161457.1, TMEM252, TMEM252-DT, PIP5K1B, ENSG00000288771, AL162390.1, RN7SL726P, RNA5SP285, ANXA1, LOC100420008, C9orf40, ENSG00000203321, ENSG00000234644, GCNT1, GNAQ, RPS19P6, LOC124900283, SPATA31B1P, AL162726.1, ENSG00000290551, AL353774.1,
ENSG00000235298, SLC28A3-AS1, AL354897.1, STK33P1, NAA35, GAS1RR, LINC02893, LINC02872, ENSG00000276535, ENSG00000229288, NXNL2, S1PR3, SEMA4D, LOC124902324, BX470209.2, MIR4290, SYK, LOC105379829, HSPE1P22, ENSG00000236717, OGN, RPL21P86, BICD2, LOC100419515, FAM120A,
PHF2, PTPDC1, AL807757.1, EIF4BP3, AL590705.1, ENSG00000254483, SUGT1P4-STRA6LP, PTCSC2, GABBR2, AL162394.1, ENSG00000231697, ENSG00000238143, TMEM246-AS1, MTND3P4, ENSG00000286243, ENSG00000289079, ENSG00000232242, ENSG00000229830, LINC01492, OR13C3, OR13C2, FKTN, TMEM38B, MIR8081, RPL7AP44,
LOC340512, ENSG00000226535, ENSG00000236005, ACTL7A, RPL21P87, SVEP1, MUSK, OR2K2, RNU6-710P, ENSG00000259953, RNU6-855P, RN7SL57P, ENSG00000271631, FKBP15, BSPRY, AKNA, LOC107987014, RN7SKP125, ASTN2, LINC01613, ENSG00000225960, RN7SL181P, GGTA1, OR1J4, OR1Q1,
OR1B1, ZBTB6, RNY1P15, MIR600, AC006450.1, OLFML2A, ENSG00000232630, MVB12B, LOC124902337, ENSG00000279137, AL161731.1, ZNF79, SNORA65, DPM2, LOC124902280, MIR199B, MIR3154, GOLGA2, SPTAN1, LOC101929270, NUP188, DOLK, MIGA2, CRAT, C9orf78,
USP20, AL158207.2, RN7SL665P, FUBP3, LOC128092248, QRFP, ENSG00000236658, LAMC3, ENSG00000291303, ENSG00000288841, RAPGEF1, MED27, NTNG2, BARHL1, MIR6877, GBGT1, ENSG00000285245, MED22, SURF1, REXO4, SLC2A6, ADAMTSL2, DBH-AS1, BX649601.1, FCN1,
AL390778.1, PAEP, CAMSAP1, TMEM250, ENSG00000279813, CCDC187, MIR4673, ENSG00000224662, ENSG00000213590, LCNL1, ABCA2, DPP7, GRIN1, STPG3, DPH7, MT-ND5, MT-ND6, MT-CYB, MT-TE, ENSG00000185960, ENSG00000236017, RNU6-114P, PRKX, MIR4770, ENSG00000285896,
FAM9CP1, RAB9A, ASB11, ENSG00000289237, SCML1, RAI2, PPEF1-AS1, RN7SL48P, MAP7D2, RN7SKP183, CNKSR2, LOC124905258, SMPX, ENSG00000231011, ENSG00000289084, PTCHD1, SUPT20HL1, PDK3, POLA1, AC112495.1, MAGEB3, RNU6-641P, ENSG00000223723, H2AL3, ENSG00000232370,
ENSG00000289068, MIR1587, AL592164.2, ENSG00000289122, GPR34, MAOB, ENSG00000214018, LINC01204, KRABD4, ZNF674-AS1, ZNF674, ENSG00000270499, UBA1, ZNF41, ZNF630, AC244636.3, TBC1D25, MAGIX, PPP1R3F, MIR532, MIR188, DGKK, LOC101060199, RIBC1, HSD17B10,
SNORA11, APEX2, ENSG00000276929, USP51, ENSG00000288739, ENSG00000227486, MIR223, RNU6-394P, STARD8, MIR676, ENSG00000220925, RPS23P8, ZMYM3, NONO, TAF1, NHSL2, ERCC6L, RNU6-1044P, CDX4, AL353804.2, SLC16A2, TENT5D, SATL1, ENSG00000276892, MIR361,
FCF1P9, ENSG00000236190, AL121823.1, FAM133A, NAP1L3, NCKAP1P1, ENSG00000271322, CSTF2, DRP2, GPRASP3, ENSG00000223546, BEX1, RPSAP59, BEX4, RPL18AP14, RADX, ENSG00000213569, ENSG00000289923, PSMD10, ATG4A, PAK3, ENSG00000271421, AMOT, RN7SL93P, ENSG00000270413,
RNU6-648P, ENSG00000238223, RBMXL3, TUBAP6, ENSG00000228532, SLC6A14P1, ENSG00000250995, LINC03098, STEEP1, ENSG00000279601, RPL39, LOC107985694, UPF3B, RNU7-68P, HSPA8P1, MIR3672, ENSG00000280142, LOC107985645, PRR32, ENSG00000230538, RPL32P35, XPNPEP2, UTP14A, ENSG00000235189, OR13K1P,
RNA5SP514, ENSG00000235190, FRMD7, TFDP3, ENSG00000227008, ENSG00000224908, MIR542, LINC00629, ENSG00000274024, ENSG00000273988, ENSG00000224539, CT45A11P, MIR934, RBMX, SNORD61, MCF2, RN7SL727P, EEDP1, SLITRK4, MAMLD1, RNU6-383P, RNU6-764P, GABRA3, ENSG00000260081, CCNQ,
ABCD1, SRPK3, HCFC1-AS1, TKTL1, SNORA70, DNASE1L1, TAFAZZIN, ATP6AP1, ATP6AP1-DT, FAM50A, SLC10A3, MPP1, CMC4, ENSG00000288258, RAB39B, PCDH11Y, ZNF92P1Y, TRIM60P2Y, RBMY2JP, RBMY2KP, ZNF736P6Y, ENSG00000290378, CASKP1, NLGN4Y, ENSG00000235479,
ENSG00000249606, RPS4Y2, LOC105377225, AC010086.3, ENSG00000226042, ENSG00000230029, RBMY1KP
